Organism: Dictyostelium discoideum
Source: Gene Ontology annotations
Aspect: biological process
Evidence codes: IEA electronic annotation

Genes annotated directly (3):
- gpaD (G-protein subunit alpha 4): involved in, IEA
- gpaA (G-protein subunit alpha 1): involved in, IEA
- gpaF (G-protein subunit alpha 6): involved in, IEA

Further genes annotated to more specific terms (156):
rsmA, rsmG, xacC, gefO, rab21, gefD, rasS, rsmK, pikA, gefI, rapA, rabif, zizD, DDB_G0287757, gacZ, rasD, DDB_G0289571, gacU, rac1B, DDB_G0284251, p2xD, cbpJ, DDB_G0281975, gefC, DDB_G0289105,
rasC, mkkA, gacE, rsmD, DDB_G0281809, rheb, p2xA, gacQ, sepA, rcnA, erkB, rsmB, rab11B, gefK, mekA, zizC, DDB_G0284825, nhe1, gefY, gxcN, gefB, qkgA-1, gefF, carA-1, gefR,
gbpD, gpaB, gefA, cnbA, qkgA-2, rapC, rgaA, zizA, glkA, gacJJ, DDB_G0270200, dagA, pikF, gefN, gacJ, gacI, gacEE, gefL, gacF, pten, DDB_G0280437, DDB_G0280143, rab11A, DDB_G0269934, gacY,
rdiB, rsmE-2, gacX, rab1A, rapgapB, pikB, gacP, erkA, gacR, rasU, rasY, cpras1, gacS, docB, DDB_G0270146, p2xE, DDB_G0272999, gefX, gefS, DDB_G0291275, gacFF, docD, rac1A, rasG, docC,
rab4, gefBB, rasZ, gpbA, gefAA, gbpC, rsmH, racC, DDB_G0270932, gacT, gefW, pikH, dgkA, pikC, gefH, zizB, gefV, rasW, racG, rasX, docA, rsmF, alxA, canA, DDB_G0271806,
rdiA, gefQ, nek4, gefE, ptpC, gflD, gacH, DDB_G0268034, gefG, iplA, DDB_G0280527, sgcA, gefM, DDB_G0291918, gacL, rasV, cnbB, rsmE-1, rsmJ, gefJ, pikG, rapB, gefP, pkaC, gacC,
rasB, carA-2, p2xC, DDB_G0293786, racE, p2xB

GO term: intracellular signaling cassette
An intracellular signaling module that is part of larger signaling pathways that can be initiated either intracellularly or by cell surface receptors. Intracellular signaling cassettes are discrete signaling units that are often shared by multiple signaling pathways.
Identifier: GO:0141124
Synonyms: intracellular signaling cascade; intracellular signaling module
Parent terms: is a intracellular signal transduction
Child terms with annotated genes: MAPK cascade (19); small GTPase-mediated signal transduction (113); calcium-mediated signaling (21); phosphatidylinositol 3-kinase/protein kinase B signal transduction (9); integrated stress response signaling (1); phospholipase C/protein kinase C signal transduction (1)
